# aromatic amino acid family catabolic process (GO:0009074)

Organism: Caenorhabditis elegans
Source: WormEnrichr library Coexpression Predicted GO Biological Process 2018
Set type: genes predicted for the term from their co-expression with genes already linked to it

Genes (141):
- AC3.5 (Aminopeptidase;Aminopeptidase-like protein AC3.5)
- acl-7 (Phospholipid/glycerol acyltransferase domain-containing protein)
- aco-1 (Cytoplasmic aconitate hydratase)
- acox-1.4 (Acyl-coenzyme A oxidase acox-1.4)
- acox-1.6 (Acyl-coenzyme A oxidase)
- act-5 (Actin)
- adt-2 (A disintegrin and metalloproteinase with thrombospondin motifs adt-2;Peptidase M12B domain-containing protein)
- alp-1 (LIM zinc-binding domain-containing protein;PDZ and LIM domain protein Zasp)
- apy-1 (Apyrase apy-1)
- asb-2 (ATP synthase F(0) complex subunit B2, mitochondrial)
- asg-2 (putative ATP synthase subunit g 2, mitochondrial)
- atf-4 (Transcription factor atf-4 homolog)
- bas-1 (Aromatic-L-amino-acid decarboxylase)
- C04E12.4 (PAW domain-containing protein)
- C05C8.7 (mannose-6-phosphate isomerase)
- C14H10.3 (Pyridoxal-dependent decarboxylase domain-containing protein 1)
- C17C3.1 (Acyl-coenzyme A thioesterase 8)
- C18B2.5 (G domain-containing protein)
- C26B9.5 (Serine protease K12H4.7)
- C26C6.9 (GOLD domain-containing protein)
- C45E5.1 (Glycerol-3-phosphate phosphatase)
- C55A6.7 (DeHydrogenases, Short chain)
- catp-5 (Cation-transporting ATPase;Cation-transporting ATPase catp-5)
- cbl-1 (cystathionine gamma-lyase;plant cystathionine gamma-synthase)
- cdf-2 (Cation efflux protein cytoplasmic domain-containing protein)
- cln-3.1 (Battenin)
- cln-3.3 (Battenin)
- cpz-2 (cathepsin X)
- cth-1 (cystathionine gamma-lyase)
- cth-2 (Putative cystathionine gamma-lyase 2)
- ctl-1 (Catalase-2)
- ctl-2 (Peroxisomal catalase 1)
- ctsa-2 (Carboxypeptidase)
- ctsa-3.1 (Serine carboxypeptidase ctsa-3.1)
- cysl-1 (Cysteine synthase 1)
- cysl-2 (Bifunctional L-3-cyanoalanine synthase/cysteine synthase)
- D1005.2 (UTP--glucose-1-phosphate uridylyltransferase)
- daf-22 (Non-specific lipid-transfer protein-like 2)
- dao-3 (C-1-tetrahydrofolate synthase, cytoplasmic)
- dhcr-24 (Delta(24)-sterol reductase;Delta(24)-sterol reductase homolog dhcr-24)
- dhp-1 (Dihydropyrimidinase 1)
- dhs-21 (L-xylulose reductase)
- dhs-28 (Ketoreductase domain-containing protein)
- dif-1 (Protein dif-1)
- dpyd-1 (Dihydropyrimidine dehydrogenase)
- ech-8 (Enoyl-CoA Hydratase)
- egl-44 (TEA domain-containing protein;Transcription enhancer factor-like protein egl-44)
- F07A11.5 (Ribokinase)
- F09E5.3 (Putative deoxyribose-phosphate aldolase)
- F25E2.3 (Acyl-CoA thioesterase II)
- F41E7.2 (Cation/H+ exchanger transmembrane domain-containing protein)
- F56F10.1 (Putative serine protease F56F10.1)
- fbp-1 (Fructose-1,6-bisphosphatase isozyme 2)
- ftn-2 (Ferritin)
- fut-8 (Alpha-(1,6)-fucosyltransferase)
- gas-1 (putative NADH dehydrogenase)
- gba-1 (Putative glucosylceramidase 1)
- gcp-2.1 (Glutamate carboxypeptidase 2 homolog)
- gob-1 (Trehalose-phosphatase)
- got-1.2 (Aspartate aminotransferase, cytoplasmic)
- gpa-12 (Guanine nucleotide-binding protein alpha-12 subunit)
- gpa-17 (G Protein, Alpha subunit)
- gpd-2 (Glyceraldehyde-3-phosphate dehydrogenase 2)
- gpd-3 (Glyceraldehyde-3-phosphate dehydrogenase 3)
- gpx-5 (Glutathione peroxidase)
- gsnl-1 (Gelsolin-like protein 1)
- gst-10 (Glutathione S-transferase P 10;glutathione transferase)
- gst-42 (putative maleylacetoacetate isomerase)
- gta-1 (putative 4-aminobutyrate aminotransferase, mitochondrial)
- haao-1 (3-hydroxyanthranilate 3,4-dioxygenase)
- hacl-1 (2-hydroxyacyl-CoA lyase)
- haf-4 (ABC-type antigen peptide transporter)
- haf-9 (ABC-type antigen peptide transporter)
- haly-1 (Histidine ammonia-lyase)
- hgo-1 (Homogentisate 1,2-dioxygenase)
- hpd-1 (4-hydroxyphenylpyruvate dioxygenase)
- hrg-1 (Heme transporter hrg-1)
- inx-16 (Innexin-16)
- K07E3.4 (formate--tetrahydrofolate ligase)
- kgb-1 (GLH-binding kinase 1)
- kmo-1 (Kynurenine 3-monooxygenase)
- kynu-1 (Kynureninase)
- lfe-2 (Inositol-trisphosphate 3-kinase homolog)
- lin-18 (Inactive tyrosine-protein kinase RYK)
- mab-21 (Protein male abnormal 21)
- mans-2 (Mannosyl-oligosaccharide 1,2-alpha-mannosidase mans-2)
- maoc-1 (MaoC-like domain-containing protein)
- mdl-1 (Mad-like protein 1)
- mecr-2 (Enoyl-)
- mlc-1 (Myosin regulatory light chain 1)
- mrp-1 (ABC-type glutathione-S-conjugate transporter)
- nekl-3 (Serine/threonine-protein kinase nekl-3)
- nhr-69 (Nuclear hormone receptor family member nhr-69)
- nhr-8 (Nuclear hormone receptor family member nhr-8)
- nhx-3 (putative Na(+)/H(+) antiporter nhx-3)
- nspg-6 (DUF19 domain-containing protein)
- oatr-1 (putative ornithine aminotransferase, mitochondrial)
- pah-1 (Phenylalanine-4-hydroxylase)
- pbo-4 (Na(+)/H(+) exchanger protein 7)
- pcp-1 (Putative serine protease pcp-1)
- pcp-2 (Peptidase S28)
- pcp-3 (Peptidase S28)
- pfut-1 (GDP-fucose protein O-fucosyltransferase 1)
- pgp-3 (Multidrug resistance protein pgp-3)
- pgph-3 (Phosphoglycolate phosphatase)
- pmk-3 (Mitogen-activated protein kinase pmk-3;mitogen-activated protein kinase)
- prx-13 (Peroxisomal membrane protein PEX13)
- prx-5 (TPR_REGION domain-containing protein)
- pyk-2 (Pyruvate kinase)
- qdpr-1 (Dihydropteridine reductase)
- R06C1.4 (RRM domain-containing protein)
- R07E3.1 (Papain family cysteine protease;Pept_C1 domain-containing protein)
- R09F10.1 (Papain family cysteine protease)
- R102.4 (Aromatic amino acid beta-eliminating lyase/threonine aldolase domain-containing protein;Beta_elim_lyase domain-containing protein)
- rhr-1 (Ammonium transporter AmtB-like domain-containing protein)
- sgk-1 (Serine/threonine-protein kinase sgk-1)
- slc-36.2 (Amino acid transporter transmembrane domain-containing protein)
- soc-2 (Leucine-rich repeat protein soc-2)
- srdh-1 (L-serine deaminase)
- srp-6 (Serpin domain-containing protein)
- sulp-8 (STAS domain-containing protein)
- tatn-1 (Tyrosine aminotransferase)
- tdo-2 (Tryptophan 2,3-dioxygenase)
- tmem-135 (Transmembrane protein 135 homolog)
- ttm-5 (Putative sphingolipid delta(4)-desaturase/C4-monooxygenase)
- ugt-23 (UDP-glucuronosyltransferase)
- unc-98 (Zinc finger protein unc-98)
- upb-1 (Beta-ureidopropionase)
- vha-1 (V-type proton ATPase 16 kDa proteolipid subunit c 1)
- vha-12 (V-type proton ATPase subunit B 1)
- vha-16 (V-type proton ATPase subunit)
- vha-20 (Renin receptor-like C-terminal transmembrane spanning segment domain-containing protein)
- vha-5 (V-type proton ATPase 116 kDa subunit a 2)
- W02B12.1 (Lipase_GDSL domain-containing protein)
- Y105C5A.24 (Protein kinase domain-containing protein)
- Y38F2AR.12 (5-oxoprolinase;Hydantoinase B/oxoprolinase domain-containing protein)
- Y7A5A.1 (Delta(24)-sterol reductase)
- ZC190.4 (SAM domain-containing protein)
- zipt-13 (Zrt (ZRT), Irt- (IRT-) like Protein Transporter)
- zipt-16 (Zrt (ZRT), Irt- (IRT-) like Protein Transporter)
- zipt-2.1 (Zinc transporter ZIP3)
